ZIM2 (zinc finger imprinted 2)
Homo sapiens, ChEA3 tissue library, muscle

Content: genes co-expressed with the factor in samples of this tissue

Co-expressed genes (300):
PEG3, RP11-304C16.2, PKHD1, DCX, MYO16, RP11-304C16.3, NTN5, MAGEB1, BPIFB4, PRDM12, BPIFB3, IGLJ2, HBM, MYL5, RP11-320N7.1, SOHLH1, IL17B, CCDC154, ZNF861P, DMRTA2, FGFR4, CYP27B1, CTDSP2, TRBV20-1, TRAJ49,
MAGEC1, TACR3, C1QTNF2, COL6A6, CELA2B, CNTNAP4, RP11-342M3.2, NRK, DRGX, PRND, NDST4, HBG2, SLC15A2, RP4-668E10.2, IGSF1, VENTXP5, INS-IGF2, ARHGAP36, CHODL, PIEZO1P2, MYH8, TLX3, RP11-692C24.3, PROM1, KLHL13,
PVALEF, C1QTNF3, MROH3P, VWA5A, CLCN5, LRRC10B, EIF1AD, N4BP3, C1orf94, CALCR, CA10, SLF2, ERBB3, LRTM1, KRT40, MRAP2, GATM, RP11-655G22.2, DBX1, SKP2, PLCE1, DCHS2, PEG10, TSPAN12, CDK4,
NCOA1, DEFA1B, DCAF12L2, GLI1, TMEM26, LA16C-349E11.1, CAPN6, NBPF1, ASPN, SPOCK3, EMILIN3, PLP1, ALAS2, KRT39, RP11-61K20.1, NNAT, SQSTM1P1, OPRD1, ITM2A, RP11-248B24.5, PRR32, TRAJ35, SPCS1, PAFAH2, OS9,
TSPAN31, TCEAL7, SOX8, KERA, SHMT2, CASD1, OCA2, KIF24, OTOF, UCN3, RP11-325K19.6, DCAF12L1, CYP11B1, SLC26A10P, ATP1B4, WDR44, PALM2AKAP2, CSRNP3, ZBTB39, DCP2, TENM1, PSEN2, AC240274.1, PLAGL1, RP11-2G1.2,
KIAA1614, RP11-472F19.1, RP11-715L17.1, PADI3, ALK, PDS5B, MEST, ITGA9, ADAM22, NPIPB1P, LMTK1, TNMD, TOP3A, CXorf65, SPATA31C2, OGN, SEMA6A, HHIPL2, NRXN1, TTYH2, SEPTIN4, ANKRD50, B3GLCT, CMTM2, CIMIP2C,
RP11-546B8.6, ZSWIM1, IL17RD, SCN7A, SAGE2P, SHISA2, JAKMIP2, FAT4, MAGEL2, GYPA, KLHDC10, WSCD1, ENPP6, INKA2, FGFRL1, CAMK4, AGTR2, KCNC1, MPO, ZNF704, IL20RA, GPR137C, PI15, LRRC70, STAC,
CNOT6L, GLCE, TRIM10, TRPC6, TPPP3, FTH1P22, ARMCX4, MRPS5P4, ARK2C, H4C13, ARHGEF25, NAB1, PCDH12, RP11-1319K7.1, RP11-195E2.2, HS6ST2, HTR3E, EIF3E, HIF3A, TPRX1P1, FAM171A2, BCHE, MYOD1, METTL1, UCMA,
MYH3, PPP1R9A, CSHL1, NDN, UAP1L1, TCF4, EPB42, GFRA1, PAX7, NBPF20, PLPPR1, LACTBL1, MARCHF9, SYAP1, AC005008.3, RNF217, HS3ST4, EDA, TCF12, STAR, RP1-161N10.1, POU4F1, RPL17P35, RIMKLB, BRD3,
GPX7, NET1, ANKRD36C, LRRC7, AGTR1, FOXD4L1, FNDC1, XPO1, GS1-590J6.2, CDKN1C, RP11-551L14.7, NPAS3, DRD5P1, CCN3, CALCRL, GPC4, ATP5PBP2, ESYT3, ZNF135, FHDC1, UBTD2, OLIG2, ZNF521, VSTM4, GSG1L,
CITED1, GASK1A, COL21A1, NFIB, CNTRL, SOSTDC1, SPP1, MATN2, ZNF536, KATNBL1, DIPK1C, ZBTB10, RAB37, KREMEN1, FUT2BP, DSCAM, EFS, KCNE5, MAPK8IP1, FAM124B, MARS1, ADGRL3, C5, MEOX2, AKAP8P1,
APAF1, MC5R, NHLRC3, FAM81B, SRGAP3, IGDCC4, KBTBD11, FZD10, C1orf105, SP3, H1-3, PREX1, RP11-262H14.5, TNN, SRGAP2, PUM2, RP11-267C16.2, E2F2, GEN1, GID8, GALNT17, ANGPTL1, DNAH8, MORC3, H2AC11
